# synaptic vesicle endocytosis (GO:0048488)

Organism: Mus musculus
Source: miEAA, GO Annotations indirect mature

microRNAs (131):
mmu-let-7b-5p, mmu-miR-10a-5p, mmu-miR-10b-5p, mmu-miR-1187, mmu-miR-1188-5p, mmu-miR-1192, mmu-miR-1194, mmu-miR-1195, mmu-miR-1198-5p, mmu-miR-1199-5p, mmu-miR-1224-5p, mmu-miR-124-3p, mmu-miR-126a-3p, mmu-miR-129-5p, mmu-miR-136-5p, mmu-miR-148a-3p, mmu-miR-148b-3p, mmu-miR-149-5p, mmu-miR-150-5p, mmu-miR-152-3p, mmu-miR-153-3p, mmu-miR-15a-5p, mmu-miR-17-5p, mmu-miR-181a-5p, mmu-miR-1906,
mmu-miR-190a-5p, mmu-miR-1927, mmu-miR-1930-5p, mmu-miR-1960, mmu-miR-1969, mmu-miR-1971, mmu-miR-1981-5p, mmu-miR-19b-3p, mmu-miR-21a-3p, mmu-miR-223-3p, mmu-miR-24-3p, mmu-miR-26a-5p, mmu-miR-290a-5p, mmu-miR-292a-5p, mmu-miR-297a-5p, mmu-miR-297b-3p, mmu-miR-297b-5p, mmu-miR-297c-5p, mmu-miR-301b-3p, mmu-miR-3065-5p, mmu-miR-3072-3p, mmu-miR-3082-5p, mmu-miR-3089-5p, mmu-miR-3097-3p, mmu-miR-3097-5p,
mmu-miR-30e-5p, mmu-miR-3106-5p, mmu-miR-3109-3p, mmu-miR-3110-5p, mmu-miR-324-3p, mmu-miR-329-3p, mmu-miR-339-5p, mmu-miR-340-5p, mmu-miR-344b-3p, mmu-miR-344d-3p, mmu-miR-344e-3p, mmu-miR-3473c, mmu-miR-3473d, mmu-miR-34a-5p, mmu-miR-34b-5p, mmu-miR-34c-5p, mmu-miR-362-3p, mmu-miR-362-5p, mmu-miR-369-3p, mmu-miR-374b-5p, mmu-miR-375-3p, mmu-miR-377-3p, mmu-miR-410-3p, mmu-miR-425-5p, mmu-miR-431-5p,
mmu-miR-448-3p, mmu-miR-451a, mmu-miR-465a-5p, mmu-miR-465b-5p, mmu-miR-465c-5p, mmu-miR-466a-3p, mmu-miR-466a-5p, mmu-miR-466d-3p, mmu-miR-466d-5p, mmu-miR-466e-3p, mmu-miR-466e-5p, mmu-miR-466f-3p, mmu-miR-466i-3p, mmu-miR-466i-5p, mmu-miR-466k, mmu-miR-466l-3p, mmu-miR-466l-5p, mmu-miR-466m-3p, mmu-miR-466n-3p, mmu-miR-466o-3p, mmu-miR-466p-5p, mmu-miR-467f, mmu-miR-467g, mmu-miR-494-3p, mmu-miR-495-3p,
mmu-miR-503-5p, mmu-miR-5101, mmu-miR-511-3p, mmu-miR-5110, mmu-miR-5125, mmu-miR-5127, mmu-miR-541-5p, mmu-miR-546, mmu-miR-665-3p, mmu-miR-667-3p, mmu-miR-669b-5p, mmu-miR-669e-5p, mmu-miR-669f-3p, mmu-miR-669h-3p, mmu-miR-669i, mmu-miR-669j, mmu-miR-669k-3p, mmu-miR-669m-3p, mmu-miR-674-5p, mmu-miR-694, mmu-miR-702-3p, mmu-miR-706, mmu-miR-709, mmu-miR-717, mmu-miR-743a-3p,
mmu-miR-743b-3p, mmu-miR-7a-1-3p, mmu-miR-7a-2-3p, mmu-miR-7b-5p, mmu-miR-804, mmu-miR-9-5p
